PMC4473797 F4
Homo sapiens, Enrichr library PFOCR Pathways 2023

Study: PMC4473797
Set type: genes read from a pathway figure of a published paper
Resource: https://pfocr.wikipathways.org/

Genes (9):
TRAF6, TNF, MAL, IRF3, TLR3, TLR4, IRAK1, TRAF3, TLR2
